Gene list: cinp
Species: Homo sapiens
Database: Harmonizome dataset GeneRIF Biological Term Annotations
Description: cyclin-dependent kinase 2 interacting protein. The protein encoded by this gene is reported to be a component of the DNA replication complex as well as a genome-maintenance protein. It may interact with proteins important for replication initiation and has been shown to bind chromatin at the G1 phase of the cell cycle and dissociate from chromatin with replication initiation. It may also serve to regulate checkpoint signaling as part of the DNA damage response. [provided by RefSeq, Jul 2013] (NCBI Entrez Gene Database, 51550)
Set type: biological term
Association: gene-biological term associations from literature-supported statements describing functions of genes
Measurement: association by literature curation

Genes (3):
CDC7, CDK2, CINP
